Organism: Nakaseomyces glabratus CBS 138
Source: Gene Ontology annotations
Aspect: molecular function
Evidence codes: IDA direct assay

Genes annotated directly (1):
- THI6: enables, IDA PMID:20968298

GO term: hydroxyethylthiazole kinase activity
Catalysis of the reaction: 5-(2-hydroxyethyl)-4-methylthiazole + ATP = 4-methyl-5-(2-phosphoethyl)-thiazole + ADP + 2 H+.
Identifier: GO:0004417
Parent terms: is a kinase activity; is a phosphotransferase activity, alcohol group as acceptor
